HIF1A-AS1 (HIF1A antisense RNA 1)
Homo sapiens, LncTarD

Positively regulated targets (3):
- CASP8 (caspase 8): Aortic aneurysm, apoptosis process(-); Thoracoabdominal aorta aneurysm, apoptosis process(+); PMID 26062299, 25550800
- APAF1 (apoptotic peptidase activating factor 1): Thoracic aortic aneurysm, ceRNA(let-7g), cell proliferation(-);apoptosis process(+); PMID 32653692
- CASP3 (caspase 3): Acute-on-chronic liver failure, apoptosis process(+); Aortic aneurysm, apoptosis process(-); Thoracoabdominal aorta aneurysm, apoptosis process(+); PMID 29369172, 26062299, 25550800

Negatively regulated targets (1):
- BCL2 (BCL2 apoptosis regulator): Aortic aneurysm, apoptosis process(-); Thoracoabdominal aorta aneurysm, apoptosis process(+); PMID 26062299, 25550800
